Set: lysosome organization (GO:0007040)
Species: Caenorhabditis elegans
Database: WormEnrichr library Coexpression Predicted GO Biological Process 2018
Set type: genes predicted for the term from their co-expression with genes already linked to it

Genes (200):
abi-1, acly-2, aka-1, apc-17, app-1, apr-1, atx-3, C01F1.6, C04B4.2, C17G10.1, cdc-25.1, cdc-48.1, ced-3, ced-7, cept-2, cgh-1, chin-1, clk-2, cogc-1, cpb-3, cpg-1, cpg-2, cpna-3, crml-1, csb-1,
cyb-2.2, cye-1, cyld-1, cyp-31A2, czw-1, dab-1, daf-18, dagl-2, daz-1, ddl-2, depd-5, dhhc-8, drp-1, drsh-1, edc-3, efa-6, egg-4, egg-5, ego-1, eif-2A, elli-1, F22G12.4, F25G6.9, F26F2.7, fcho-1,
fem-2, fem-3, gei-17, gex-3, gfat-2, gla-3, gld-3, glp-1, gon-14, gon-4, gpa-16, haf-2, hcp-1, him-1, him-6, hira-1, hop-1, hpo-9, hrde-1, hxk-1, icp-1, ifet-1, ikke-1, ima-1, ima-2,
imb-2, imb-3, imp-3, ints-1, ints-2, inx-22, K12D12.5, kin-4, klp-19, lat-1, lem-2, lem-3, let-765, let-99, lex-1, lin-41, lin-45, lst-4, marc-3, meg-1, meg-2, meg-3, meg-4, mes-1, met-2,
mex-1, mex-5, mex-6, mlst-8, mogs-1, mre-11, mrp-4, mrp-7, msh-6, mut-14, mut-7, nfx-1, nmy-2, nos-1, npp-10, npp-14, npp-15, npp-3, npp-6, npp-8, npp-9, nprt-1, ntl-2.2, ocrl-1, oma-2,
orc-1, pak-2, par-3, par-4, pgap-1, plk-1, pms-2, pold-1, pole-1, prg-1, psme-4, ptr-2, puf-3, puf-5, puf-6, puf-8, pup-2, pygl-1, ran-3, rcor-1, rga-3, rict-1, rme-2, rml-1, rnp-8,
rpn-1, rpn-2, rtel-1, sel-5, sep-1, sin-3, sinh-1, slfl-5, snf-6, snpc-1.2, spn-4, sqv-5, sqv-6, sqv-7, srgp-1, sun-1, sur-2, szy-4, T05H10.1, T09F3.2, T16G12.6, tbc-2, tbc-9, tbcd-1, tdc-1,
tim-1, tra-2, uba-1, ubr-5, ufd-3, unc-40, unc-71, usip-1, usp-46, usp28, vacl-14, vha-7, vps-16, vps-35, wago-4, wee-1.3, wrn-1, xpf-1, Y57A10A.31, zif-1, ZK524.4, ZK973.1, zwl-1, zyg-11, zyg-9
